Organism: Homo sapiens
Source: Probes & Drugs

Targets (16):
- AMPC: biochemical pActivity 6.3
- CA1 (carbonic anhydrase 1): biochemical pActivity 4.0
- CA12 (carbonic anhydrase 12): biochemical pActivity 4.24
- CA13 (carbonic anhydrase 13): biochemical pActivity 4.28
- CA14 (carbonic anhydrase 14): inhibitor; biochemical pActivity 4.92
- CA15: biochemical pActivity 4.23
- CA2 (carbonic anhydrase 2): biochemical pActivity 4.19
- CA3 (carbonic anhydrase 3): biochemical pActivity 4.32
- CA4 (carbonic anhydrase 4): biochemical pActivity 4.46
- CA5A (carbonic anhydrase 5A): biochemical pActivity 4.42
- CA5B (carbonic anhydrase 5B): biochemical pActivity 4.31
- CA6 (carbonic anhydrase 6): biochemical pActivity 4.37
- CA7 (carbonic anhydrase 7): biochemical pActivity 4.35
- CA9 (carbonic anhydrase 9): biochemical pActivity 4.41
- FFP: biochemical pActivity 4.25
- LMNA (lamin A/C): biochemical pActivity 6.3

Compound: Triethylenetetramine
